# acid-thiol ligase activity (GO:0016878)

Organism: Mus musculus
Source: miEAA, GO Annotations indirect mature

microRNAs (4):
- mmu-miR-466f-3p
- mmu-miR-466q
- mmu-miR-467f
- mmu-miR-669c-3p
